depressive disorder
Drosophila melanogaster, Alliance of Genome Resources disease annotations

A mood disorder characterized by persistent sadness, emptiness, or irritability and decreased ability to function.

Identifier: DOID:1596
Synonyms: depression; depressive disorders; depressive neuroses; depressive neurosis; depressive syndrome; depressivity
Parent terms: is a mood disorder
Child terms with annotated genes: major depressive disorder (50)
Evidence codes: IEA electronic annotation

Associated genes (116):
- Cyp6a13 (Cytochrome P450 6a13): marker via orthology, IEA based on Cyp3a23-3a1 (Rno)
- Cyp6a14 (Cytochrome P450 6a14): marker via orthology, IEA based on Cyp3a23-3a1 (Rno)
- phtm (phantom): marker via orthology, IEA based on Cyp2b1 (Rno), Cyp2c11 (Rno), Cyp2d1 (Rno), Cyp2e1 (Rno)
- mAChR-A (muscarinic Acetylcholine Receptor, A-type): marker via orthology, IEA based on Chrm2 (Rno)
- 5-HT1A (5-hydroxytryptamine (serotonin) receptor 1A): implicated via orthology, IEA based on HTR1A (Hsa)
- CG8916 (uncharacterized protein): implicated via orthology, IEA based on GABRA5 (Hsa)
- Cyp6a20 (Cytochrome P450 6a20): marker via orthology, IEA based on Cyp3a23-3a1 (Rno)
- srp (serpent): implicated via orthology, IEA based on GATA1 (Hsa) | marker via orthology, IEA based on Gata1 (Rno)
- CG2528 (uncharacterized protein): marker via orthology, IEA based on Prep (Rno)
- Pgant8 (Polypeptide N-Acetylgalactosaminyltransferase 8): implicated via orthology, IEA based on gly-10 (Cel)
- HDAC4 (Histone deacetylase 4): marker via orthology, IEA based on Hdac5 (Rno)
- Cyp6a22 (Cytochrome P450 6a22): marker via orthology, IEA based on Cyp3a23-3a1 (Rno)
- ChAT (Choline acetyltransferase): marker via orthology, IEA based on Chat (Rno)
- Dop1R1 (Dopamine 1-like receptor 1): implicated, CEA (P{UAS-Dop1R1.K}unspecified) PMID:34654742 | marker via orthology, IEA based on Drd1 (Rno)
- grn (grain): implicated via orthology, IEA based on GATA2 (Hsa)
- Cyp9f2 (Cytochrome P450 9f2): marker via orthology, IEA based on Cyp3a23-3a1 (Rno)
- cpx (complexin): implicated via orthology, IEA based on cpx-1 (Cel)
- Cyp9b1 (Cytochrome P450 9b1): marker via orthology, IEA based on Cyp3a23-3a1 (Rno)
- Dh44-R2 (Diuretic hormone 44 receptor 2): marker via orthology, IEA based on Crhr1 (Rno)
- Cyp6d4 (Cytochrome P450 6d4): marker via orthology, IEA based on Cyp3a23-3a1 (Rno)
- CG7304 (uncharacterized protein): implicated via orthology, IEA based on gly-10 (Cel)
- DAT (Dopamine transporter): marker via orthology, IEA based on Slc6a2 (Rno)
- AstC-R2 (Allatostatin C receptor 2): implicated via orthology, IEA based on OPRM1 (Hsa); IEA based on OPRK1 (Hsa)
- Fas2 (Fasciclin 2): marker via orthology, IEA based on Ncam1 (Rno)
- CG42673 (uncharacterized protein): implicated via orthology, IEA based on Nos1ap (Rno)
- Dop2R (Dopamine 2-like receptor): marker via orthology, IEA based on Drd2 (Rno) | implicated via orthology, IEA based on DRD2 (Hsa)
- 5-HT2B (5-hydroxytryptamine (serotonin) receptor 2B): marker via orthology, IEA based on Htr2a (Rno)
- Cyp305a1 (Cytochrome P450 305a1): marker via orthology, IEA based on Cyp2b1 (Rno), Cyp2c11 (Rno), Cyp2d1 (Rno), Cyp2e1 (Rno)
- CG14507 (uncharacterized protein): marker via orthology, IEA based on PLA2G2A (Hsa)
- SerT (Serotonin transporter): implicated, CEA (SerT<16>) PMID:38323657 | implicated via orthology, IEA based on SLC6A4 (Hsa); IEA based on SLC6A4 (Hsa), Slc6a4 (Rno)
- ple (pale): marker via orthology, IEA based on Th (Rno)
- nAChRbeta1 (nicotinic Acetylcholine Receptor beta1): marker via orthology, IEA based on Chrnb4 (Rno) | implicated via orthology, IEA based on CHRNB3 (Hsa)
- Cyp9c1 (Cytochrome P450 9c1): marker via orthology, IEA based on Cyp3a23-3a1 (Rno)
- Cyp9h1 (Cytochrome P450 9h1): marker via orthology, IEA based on Cyp3a23-3a1 (Rno)
- Cyp9f3 (Cytochrome P450 9f3): marker via orthology, IEA based on Cyp3a23-3a1 (Rno)
- Cyp6g1 (Cytochrome P450 6g1): marker via orthology, IEA based on Cyp3a23-3a1 (Rno)
- Gpxl (Glutathione peroxidase-like): implicated via orthology, IEA based on GPX1 (Hsa)
- CG15537 (uncharacterized protein): marker via orthology, IEA based on Crhbp (Rno) | implicated via orthology, IEA based on CRHBP (Hsa)
- GluRIB (Glutamate receptor IB): implicated via orthology, IEA based on glr-1 (Cel)
- Trhn (Tryptophan hydroxylase neuronal): marker via orthology, IEA based on Tph1 (Rno), Tph2 (Rno) | implicated via orthology, IEA based on TPH1 (Hsa)
- Cdk5 (Cyclin-dependent kinase 5): implicated via orthology, IEA based on Cdk5 (Rno)
- ap (apterous): implicated via orthology, IEA based on ttx-3 (Cel)
- gskt (gasket): marker via orthology, IEA based on Gsk3b (Rno)
- Marf (Mitochondrial assembly regulatory factor): marker via orthology, IEA based on Mfn2 (Rno)
- sff (sugar-free frosting): implicated via orthology, IEA based on sad-1 (Cel)
- nAChRalpha4 (nicotinic Acetylcholine Receptor alpha4): marker via orthology, IEA based on Chrna3 (Rno), Chrnb3 (Rno) | implicated via orthology, IEA based on CHRNB3 (Hsa)
- bdl (borderless): implicated via orthology, IEA based on igcm-2 (Cel)
- fzo (fuzzy onions): marker via orthology, IEA based on Mfn2 (Rno)
- Cdk5alpha (Cdk5 activator-like protein): marker via orthology, IEA based on Cdk5r1 (Rno)
- rl (rolled): marker via orthology, IEA based on MAPK1 (Hsa)
- Lcch3 (Ligand-gated chloride channel homolog 3): implicated via orthology, IEA based on GABRB1 (Hsa)
- GATAd (GATAd): implicated via orthology, IEA based on GATA1 (Hsa) | marker via orthology, IEA based on Gata1 (Rno)
- Fadd (Fas-associated death domain): marker via orthology, IEA based on Fadd (Rno)
- CatB (Catalase B): marker via orthology, IEA based on CAT (Hsa)
- NPFR (Neuropeptide F receptor): implicated via orthology, IEA based on Npy1r (Rno)
- Octalpha2R (alpha2-adrenergic-like octopamine receptor): implicated via orthology, IEA based on Adra2a (Rno)
- Nrg (Neuroglian): marker via orthology, IEA based on L1cam (Rno)
- fra (frazzled): implicated via orthology, IEA based on unc-40 (Cel)
- CG7579 (uncharacterized protein): implicated via orthology, IEA based on gly-10 (Cel)
- Pgant4 (Polypeptide N-Acetylgalactosaminyltransferase 4): implicated via orthology, IEA based on gly-10 (Cel)
- UQCR-14 (Ubiquinol-cytochrome c reductase 14 kDa subunit): marker via orthology, IEA based on Uqcrb (Rno)
- Cyp9b2 (Cytochrome P450 9b2): marker via orthology, IEA based on Cyp3a23-3a1 (Rno)
- bi (bifid): implicated via orthology, IEA based on tbx-2 (Cel)
- Dh44-R1 (Diuretic hormone 44 receptor 1): marker via orthology, IEA based on Crhr1 (Rno), Crhr2 (Rno)
- Cyp303a1 (Cytochrome P450 303a1): marker via orthology, IEA based on Cyp2b1 (Rno), Cyp2c11 (Rno), Cyp2d1 (Rno), Cyp2e1 (Rno)
- Tbh (Tyramine beta hydroxylase): marker via orthology, IEA based on Dbh (Rno)
- cn (cinnabar): marker via orthology, IEA based on Kmo (Rno)
- Nos (Nitric oxide synthase): implicated via orthology, IEA based on Nos1 (Rno)
- Awh (Arrowhead): implicated via orthology, IEA based on lim-4 (Cel)
- nAChRalpha1 (nicotinic Acetylcholine Receptor alpha1): implicated via orthology, IEA based on CHRNB3 (Hsa) | marker via orthology, IEA based on Chrna3 (Rno), Chrnb3 (Rno)
- Cyp6a23 (Cytochrome P450 6a23): marker via orthology, IEA based on Cyp3a23-3a1 (Rno)
- Cyp6a18 (Cytochrome P450 6a18): marker via orthology, IEA based on Cyp3a23-3a1 (Rno)
- Cyp18a1 (Cytochrome P450 18a1): marker via orthology, IEA based on Cyp2c11 (Rno), Cyp2d1 (Rno)
- ChT (Choline transporter): implicated via orthology, IEA based on SLC5A7 (Hsa)
- dnc (dunce): implicated via orthology, IEA based on Pde4d (Rno), pde-4 (Cel)
- Hipk (Homeodomain interacting protein kinase): implicated via orthology, IEA based on hpk-1 (Cel)
- CG5355 (uncharacterized protein): marker via orthology, IEA based on Prep (Rno)
- Cyp6a8 (Cytochrome P450 6a8): marker via orthology, IEA based on Cyp3a23-3a1 (Rno)
- Cyp304a1 (Cytochrome P450 304a1): marker via orthology, IEA based on Cyp2b1 (Rno), Cyp2c11 (Rno), Cyp2d1 (Rno), Cyp2e1 (Rno)
- ND-B18 (NADH dehydrogenase (ubiquinone) B18 subunit): marker via orthology, IEA based on Ndufb7 (Rno)
- ATPsynD (ATP synthase, subunit D): implicated via orthology, IEA based on Atp5pd (Rno)
- Grd (Glycine receptor): implicated via orthology, IEA based on GABRA5 (Hsa)
- UQCR-14L (Ubiquinol-cytochrome c reductase 14 kDa subunit-like): marker via orthology, IEA based on Uqcrb (Rno)
- Atg6 (Autophagy-related 6): marker via orthology, IEA based on BECN1 (Hsa)
- Cyp6g2 (Cytochrome P450 6g2): marker via orthology, IEA based on Cyp3a23-3a1 (Rno)
- CG31928 (uncharacterized protein): marker via orthology, IEA based on REN (Hsa)
- Jra (Jun-related antigen): marker via orthology, IEA based on Jun (Rno)
- GluRIA (Glutamate receptor IA): implicated via orthology, IEA based on glr-1 (Cel)
- Gbeta13F (G protein beta subunit 13F): implicated via orthology, IEA based on GNB3 (Hsa)
- Cat (Catalase): marker via orthology, IEA based on CAT (Hsa)
- Cyp6a16 (Cytochrome P450 6a16): marker via orthology, IEA based on Cyp3a23-3a1 (Rno)
- kay (kayak): marker via orthology, IEA based on Fos (Rno)
- M6 (M6): implicated via orthology, IEA based on nmgp-1 (Cel)
- Spn28Dc (Serpin 28Dc): implicated via orthology, IEA based on Serpine1 (Rno)
- Pdk1 (Phosphoinositide-dependent kinase 1): implicated via orthology, IEA based on pdk-1 (Cel)
- nAChRalpha2 (nicotinic Acetylcholine Receptor alpha2): marker via orthology, IEA based on Chrna3 (Rno), Chrnb3 (Rno)
- CG31926 (uncharacterized protein): marker via orthology, IEA based on REN (Hsa)
- Cyp6d5 (Cytochrome P450 6d5): marker via orthology, IEA based on Cyp3a23-3a1 (Rno)
- Cyp6a9 (Cytochrome P450 6a9): marker via orthology, IEA based on Cyp3a23-3a1 (Rno)
- CG31776 (uncharacterized protein): implicated via orthology, IEA based on gly-10 (Cel)
- nAChRbeta2 (nicotinic Acetylcholine Receptor beta2): marker via orthology, IEA based on Chrna3 (Rno), Chrnb3 (Rno) | implicated via orthology, IEA based on CHRNB3 (Hsa)
- 5-HT1B (5-hydroxytryptamine (serotonin) receptor 1B): implicated via orthology, IEA based on HTR1A (Hsa)
- Cyp6a21 (Cytochrome P450 6a21): marker via orthology, IEA based on Cyp3a23-3a1 (Rno)
- Cyp6a17 (Cytochrome P450 6a17): marker via orthology, IEA based on Cyp3a23-3a1 (Rno)
- sgg (shaggy): marker via orthology, IEA based on Gsk3b (Rno)
- CG31661 (uncharacterized protein): marker via orthology, IEA based on REN (Hsa)
- nAChRalpha3 (nicotinic Acetylcholine Receptor alpha3): marker via orthology, IEA based on Chrna3 (Rno), Chrnb3 (Rno), Chrnb4 (Rno) | implicated via orthology, IEA based on CHRNB3 (Hsa)
- tutl (turtle): implicated via orthology, IEA based on igcm-2 (Cel)
- Cyp6a19 (Cytochrome P450 6a19): marker via orthology, IEA based on Cyp3a23-3a1 (Rno)
- Cyp6w1 (Cytochrome P450 6w1): marker via orthology, IEA based on Cyp3a23-3a1 (Rno)
- CrebB (Cyclic-AMP response element binding protein B): marker via orthology, IEA based on Creb1 (Rno)
- RSG7 (Regulator of G-protein signaling 7): implicated via orthology, IEA based on egl-10 (Cel)
- frc (fringe connection): implicated via orthology, IEA based on sqv-7 (Cel)
- Pgant6 (Polypeptide N-Acetylgalactosaminyltransferase 6): implicated via orthology, IEA based on gly-10 (Cel)
- Gabat (gamma-aminobutyric acid transaminase): implicated via orthology, IEA based on Abat (Rno)
- Rbfox1 (RNA-binding Fox protein 1): implicated via orthology, IEA based on fox-1 (Cel)

Further genes annotated to more specific terms (34):
- Fkbp59 (FK506-binding protein 59kD)
- CG32683 (uncharacterized protein)
- Nrx-IV (Neurexin IV)
- conv (convoluted)
- Cam (Calmodulin)
- FoxP (Forkhead box P)
- Ac76E (Adenylyl cyclase 76E)
- sNPF-R (short neuropeptide F receptor)
- pico (pico)
- CAH1 (Carbonic anhydrase 1)
- atos (atossa)
- Ac3 (Adenylate cyclase 3)
- vn (vein)
- p120ctn (p120 catenin)
- Syn (Synapsin)
- kto (kohtalo)
- REG (Proteasome regulator gamma)
- Arr2 (Arrestin 2)
- Pten (Phosphatase and tensin homolog)
- krz (kurtz)
- Arr1 (Arrestin 1)
- Hsc70-1 (Heat shock protein 70 cognate 1)
- ACXD (Adenylyl cyclase X D)
- ACXA (Adenylyl cyclase X A)
- CG32305 (uncharacterized protein)
- Crtc (CREB-regulated transcription coactivator)
- eIF4B (eukaryotic translation initiation factor 4B)
- mir-184 (mir-184 stem loop)
- ACXC (Adenylyl cyclase X C)
- Rdl (Resistant to dieldrin)
- Dgk (Diacyl glycerol kinase)
- Fas3 (Fasciclin 3)
- ACXB (Adenylyl cyclase X B)
- CG46385 (uncharacterized protein)
